# phosphatidylethanolamine biosynthetic process (GO:0006646)

Organism: Caenorhabditis elegans
Source: WormEnrichr library GO Biological Process GeneRIF Predicted zscore
Set type: genes predicted for the term from their co-expression with genes already linked to it

Genes (200):
erm-1 F25B5.3 dlat-1 bre-3 inx-8 acs-19 fat-2 T04A8.7 Y51F10.3 farl-11 Y32F6A.5 D2030.2 Y41D4A.4 mop-25.1 ndg-4 zmp-4 ubxn-3 fshr-1 eelo-2 elo-3 gpdh-3 nas-11 F22G12.4 rpl-9 lron-7
hpo-34 cdap-2 ctps-1 pde-2 far-2 tpi-1 fat-3 gon-2 tbc-14 azin-1 smp-2 unc-116 gldi-2 aagr-2 hpo-27 eat-6 mars-1 Y47G6A.5 nte-1 rme-1 klf-1 drh-2 scav-2 pitr-1 emb-8
F40F8.5 Y37E3.17 ampd-1 str-176 unk-1 nhr-27 kcc-1 C15H9.4 T02C5.1 K02F3.2 skn-1 K02D10.1 bcat-1 irg-7 copb-1 pck-2 tsg-101 R148.3 ptpn-22 alx-1 gpdh-2 fln-1 Y53F4B.18 ptr-24 acer-1
faah-2 mma-1 pld-1 psme-4 cpt-2 cgt-2 ptr-13 ncr-1 rde-12 mdh-1 spl-3 kdin-1 rop-1 pyc-1 pmt-1 dpf-5 C39D10.7 imph-1 hrg-11.4 B0546.3 rps-4 cept-2 ivns-1 glna-1 T21C9.6
hpo-11 catp-7 snx-3 pgp-11 nrf-6 rpl-4 gsy-1 cpl-1 rle-1 inx-9 chc-1 ears-1 ipgm-1 hsp-1 C44H9.5 mca-3 ogdh-1 F35E12.10 rps-3 ptr-8 dyci-1 pad-1 rpl-7 kola-2 cest-32
obr-1 tyr-4 kola-4 Y39A1A.22 nkb-1 elo-1 sec-24.1 rps-3A nuo-5 Y73B6BL.31 brp-1 cct-3 cand-1 cpr-6 tag-77 lys-8 hrg-11.3 hsp-43 cars-1 tars-1 sma-4 mon-2 R08F11.1 pod-1 C32F10.8
slmp-1 kola-5 vha-6 aco-2 pezo-1 W09D10.4 pod-2 rme-8 cnt-1 tre-2 M01F1.4 nxf-1 fat-4 cest-25 Y54E2A.4 fat-6 hsp-6 aagr-1 rack-1 prel-3 asp-6 pygl-1 F37C4.5 gdh-1 osm-11
hum-1 bath-40 asp-5 pph-5 wars-1 cyp-33C7 cul-3 lip-1 Y71G10AR.4 tsn-1 rps-20 swt-1 ppk-3 mtm-10 cyld-1 rabx-5 B0303.11 sma-10 egl-4 pipp-4P ptr-21 Y37D8A.2 marc-6 pgm-1 ipla-1
